Gene list: imb-2
Species: Caenorhabditis elegans
Database: WormEnrichr library PPI Hubs BioGRID 2018
Set type: interaction partners of the named gene

Genes (26):
dnc-2 hlh-2 exc-7 brp-1 npp-1 cest-24 atn-1 sqv-4 gld-1 Y57A10A.24 emb-9 eya-1 hmg-3 tir-1 sas-5 attf-4 spk-1 hrpf-2 meg-2 npp-4 pqn-59 lst-1 dab-1 hgrs-1 npp-7
C17E7.4
